Endocervicitis
Homo sapiens, Harmonizome dataset DISEASES Text-mining Gene-Disease Association Evidence Scores 2025

Set type: disease
Association: gene-disease associations from automated text-mining of biomedical literature
Measurement: association by text-mining

Genes (8):
- MTG2 (mitochondrial ribosome associated GTPase 2)
- GTPBP10 (GTP binding protein 10)
- PRR5 (proline rich 5)
- GCLM (glutamate-cysteine ligase modifier subunit)
- CEACAM3 (CEA cell adhesion molecule 3)
- BDH2 (3-hydroxybutyrate dehydrogenase 2)
- SELPLG (selectin P ligand)
- CEACAM21 (CEA cell adhesion molecule 21)
